Organism: Homo sapiens
Source: Enrichr library Rare Diseases AutoRIF Gene Lists
Set type: genes associated with a disease
Resource: https://amp.pharm.mssm.edu/geneshot/

Genes (139):
- AHI1 (Abelson helper integration site 1)
- RAC1 (Rac family small GTPase 1)
- FABP3 (fatty acid binding protein 3)
- NLRP3 (NLR family pyrin domain containing 3)
- BBS4 (Bardet-Biedl syndrome 4)
- MALT1 (MALT1 paracaspase)
- NOS2 (nitric oxide synthase 2)
- RFX2 (regulatory factor X2)
- BBS10 (Bardet-Biedl syndrome 10)
- ARL6 (ARF like GTPase 6)
- C3 (complement C3)
- TLR4 (toll like receptor 4)
- MCHR1 (melanin concentrating hormone receptor 1)
- CHIA (chitinase acidic)
- MAF (MAF bZIP transcription factor)
- AURKA (aurora kinase A)
- BBS12 (Bardet-Biedl syndrome 12)
- CFLAR (CASP8 and FADD like apoptosis regulator)
- BAD (BCL2 associated agonist of cell death)
- POLE (DNA polymerase epsilon, catalytic subunit)
- SKA1 (spindle and kinetochore associated complex subunit 1)
- NAP1L1 (nucleosome assembly protein 1 like 1)
- IGF1 (insulin like growth factor 1)
- PKD2 (polycystin 2, transient receptor potential cation channel)
- EEIG1 (estrogen-induced osteoclastogenesis regulator 1)
- NODAL (nodal growth differentiation factor)
- MYCN (MYCN proto-oncogene, bHLH transcription factor)
- TANK (TRAF family member associated NFKB activator)
- EGFR (epidermal growth factor receptor)
- POLE2 (DNA polymerase epsilon 2, accessory subunit)
- TRAF6 (TNF receptor associated factor 6)
- RAD50 (RAD50 double strand break repair protein)
- RPGRIP1L (RPGRIP1 like)
- ADCY3 (adenylate cyclase 3)
- MSC (musculin)
- MT1X (metallothionein 1X)
- CBL (Cbl proto-oncogene)
- C10orf90 (chromosome 10 open reading frame 90)
- GLI1 (GLI family zinc finger 1)
- ZRANB1 (zinc finger RANBP2-type containing 1)
- CASP3 (caspase 3)
- SLC4A2 (solute carrier family 4 member 2)
- CAD (carbamoyl-phosphate synthetase 2, aspartate transcarbamylase, and dihydroorotase)
- MKS1 (MKS transition zone complex subunit 1)
- IFT88 (intraflagellar transport 88)
- SKA3 (spindle and kinetochore associated complex subunit 3)
- SSTR3 (somatostatin receptor 3)
- CD83 (CD83 molecule)
- FADD (Fas associated via death domain)
- MKKS (MKKS centrosomal shuttling protein)
- MXI1 (MAX interactor 1, dimerization protein)
- TCP1 (t-complex 1)
- DYSF (dysferlin)
- SLC19A2 (solute carrier family 19 member 2)
- CXCR4 (C-X-C motif chemokine receptor 4)
- CARD11 (caspase recruitment domain family member 11)
- TTC21B (tetratricopeptide repeat domain 21B)
- VPS13B (vacuolar protein sorting 13 homolog B)
- MMP9 (matrix metallopeptidase 9)
- BBS5 (Bardet-Biedl syndrome 5)
- MYO1D (myosin ID)
- HP (haptoglobin)
- WFS1 (wolframin ER transmembrane glycoprotein)
- STAT3 (signal transducer and activator of transcription 3)
- LBX2 (ladybird homeobox 2)
- GCK (glucokinase)
- IRF3 (interferon regulatory factor 3)
- CASP8 (caspase 8)
- PPP3CA (protein phosphatase 3 catalytic subunit alpha)
- MYD88 (MYD88 innate immune signal transduction adaptor)
- POLI (DNA polymerase iota)
- GHRH (growth hormone releasing hormone)
- BCL10 (BCL10 immune signaling adaptor)
- ABCC8 (ATP binding cassette subfamily C member 8)
- ARL13B (ARF like GTPase 13B)
- IL1B (interleukin 1 beta)
- TRIO (trio Rho guanine nucleotide exchange factor)
- BUB1 (BUB1 mitotic checkpoint serine/threonine kinase)
- DCTN1 (dynactin subunit 1)
- CDKN2A (cyclin dependent kinase inhibitor 2A)
- HTRA1 (HtrA serine peptidase 1)
- ABO (ABO, alpha 1-3-N-acetylgalactosaminyltransferase and alpha 1-3-galactosyltransferase)
- ANKRD26 (ankyrin repeat domain 26)
- SDCCAG8 (SHH signaling and ciliogenesis regulator SDCCAG8)
- CPN2 (carboxypeptidase N subunit 2)
- PKHD1 (PKHD1 ciliary IPT domain containing fibrocystin/polyductin)
- CCR10 (C-C motif chemokine receptor 10)
- PDGFA (platelet derived growth factor subunit A)
- TRAF2 (TNF receptor associated factor 2)
- STRADA (STE20 related adaptor alpha)
- FAS (Fas cell surface death receptor)
- CD68 (CD68 molecule)
- BBS9 (Bardet-Biedl syndrome 9)
- ALMS1 (ALMS1 centrosome and basal body associated protein)
- INPP5E (inositol polyphosphate-5-phosphatase E)
- SP1 (Sp1 transcription factor)
- BBS7 (Bardet-Biedl syndrome 7)
- POMC (proopiomelanocortin)
- KCNJ11 (potassium inwardly rectifying channel subfamily J member 11)
- CISD2 (CDGSH iron sulfur domain 2)
- GCKR (glucokinase regulator)
- RALBP1 (ralA binding protein 1)
- SHH (sonic hedgehog signaling molecule)
- KIF3A (kinesin family member 3A)
- TCTN1 (tectonic family member 1)
- GUCY2D (guanylate cyclase 2D, retinal)
- MC4R (melanocortin 4 receptor)
- HDAC6 (histone deacetylase 6)
- CSF3R (colony stimulating factor 3 receptor)
- CBLB (Cbl proto-oncogene B)
- CD4 (CD4 molecule)
- APC (APC regulator of Wnt signaling pathway)
- ERG (ETS transcription factor ERG)
- KIT (KIT proto-oncogene, receptor tyrosine kinase)
- CASP1 (caspase 1)
- APOE (apolipoprotein E)
- CCDC28B (coiled-coil domain containing 28B)
- TSG101 (tumor susceptibility 101)
- PDE6D (phosphodiesterase 6D)
- SNRPN (small nuclear ribonucleoprotein polypeptide N)
- NAP1L4 (nucleosome assembly protein 1 like 4)
- TGFA (transforming growth factor alpha)
- PCM1 (pericentriolar material 1)
- MADD (MAP kinase activating death domain)
- RPE65 (retinoid isomerohydrolase RPE65)
- IL32 (interleukin 32)
- HBA1 (hemoglobin subunit alpha 1)
- CAPN2 (calpain 2)
- RP1 (RP1 axonemal microtubule associated)
- CDH23 (cadherin related 23)
- CCR1 (C-C motif chemokine receptor 1)
- BBS1 (Bardet-Biedl syndrome 1)
- TNF (tumor necrosis factor)
- BBS2 (Bardet-Biedl syndrome 2)
- TP53INP1 (tumor protein p53 inducible nuclear protein 1)
- BTC (betacellulin)
- SRC (SRC proto-oncogene, non-receptor tyrosine kinase)
- MYC (MYC proto-oncogene, bHLH transcription factor)
- RPGR (retinitis pigmentosa GTPase regulator)

Gene list: Alstrom syndrome
